# CD160

Organism: Homo sapiens
Source: Harmonizome dataset Pathway Commons Protein-Protein Interactions
Set type: interacting protein
Association: protein-protein associations from low-throughput or high-throughput protein-protein interaction data
Measurement: association by data aggregation

CD160 molecule. CD160 is an 27 kDa glycoprotein which was initially identified with the monoclonal antibody BY55. Its expression is tightly associated with peripheral blood NK cells and CD8 T lymphocytes with cytolytic effector activity. The cDNA sequence of CD160 predicts a cysteine-rich, glycosylphosphatidylinositol-anchored protein of 181 amino acids with a single Ig-like domain weakly homologous to KIR2DL4 molecule. CD160 is expressed at the cell surface as a tightly disulfide-linked multimer. RNA blot analysis revealed CD160 mRNAs of 1.5 and 1.6 kb whose expression was highly restricted to circulating NK and T cells, spleen and small intestine. Within NK cells CD160 is expressed by CD56dimCD16+ cells whereas among circulating T cells its expression is mainly restricted to TCRgd bearing cells and to TCRab+CD8brightCD95+CD56+CD28-CD27-cells. In tissues, CD160 is expressed on all intestinal intraepithelial lymphocytes. CD160 shows a broad specificity for binding to both classical and nonclassical MHC class I molecules. [provided by RefSeq, Jul 2008] (NCBI Entrez Gene Database, 11126)

Genes (1):
- TNFRSF14 (TNF receptor superfamily member 14)

Link: http://www.ncbi.nlm.nih.gov/gene/11126
